Organism: Homo sapiens
Source: ChEA3 tissue library, muscle
Content: genes co-expressed with the factor in samples of this tissue

Co-expressed genes (300):
RP11-120K18.3, CEACAM4, IL1R2, SLA, RP1-229K20.5, RP1-229K20.8, SPMIP2, PTPRE, TREML5P, OSM, HAL, RAD17P2, TPRKBP2, AMZ2P2, RPL35AP32, IL18RAP, RP1-229K20.9, ITGAX, MTCYBP11, CSF3R, SLC11A1, RP11-631M6.3, TREML4, RP11-354B3.1, RPS16P5,
SAMSN1, CCNJP2, TREM1, RP1-168P16.3, ZNF415P1, MTND5P24, CD300E, RP1-21O18.3, MTND4P22, CYP4F3, SORL1, RP11-117N2.2, AC008984.7, RUBCNL, LIPN, TATDN1P1, GPR132, SLC25A37, ALOX5, ARG1, RP11-629O1.3, TRAF3IP3, MARK2P8, PCP4, MMP19,
RPS20P22, RP11-182I10.2, RNF149, RP1-261D10.1, GLULP5, RPS20P15, MTCO3P5, MYO1G, MCL1, PPBP, JMJD1C, ADGRG3, FOSB, RP11-114M5.1, MTND4LP12, RGS18, EIF4EP1, RP11-792A8.3, MUC21, KDM6B, MTND3P9, HCLS1, RPL7L1P3, APOBEC3A, CLEC4D,
AK3P5, RPL21P123, MGAM, S1PR3, SLED1, SIRPB2, RP11-391L3.5, DENND3, GCNT7, ZNF442, UBE2D3P2, TLR2, LCP2, RP11-43D4.2, GCSAM, SPATA20P1, RPS15AP16, PEBP1P3, APOBR, MAP3K8, CR1, BIN2, C5orf58, FGD3, NBEAL2,
TUBB1, MXD1, PPP1R15B, NLRP3, HK3, OR2B11, MARK2P6, RPS20P31, CXCR2P1, RP11-225N10.3, MTND6P11, RBMS1P1, RP11-274J7.3, MYO1F, ADAM8, NAMPT, TLR1, RP11-206L10.2, CYTIP, AKAP13, KRT26, LILRB3, LRRTM2, CD53, MPIG6B,
ARHGAP26, GPCPD1, ABC7-481722F1.1, RP11-668G10.2, RFX2, GCNT1P3, NPIPB4, PADI4, JAML, RP11-848G14.5, LETM2, CYTH4, VMP1, FAM157A, NCF2, RESF1, RP1-179N16.3, TRIB1, PELI1, CLEC12A, PTPRC, MTCO2P5, PIK3R5, KIF21B, TNS4,
FNIP2, C9orf72, FGR, NLRP6, TSC22D2, RP11-34P13.16, SMCHD1, CCNG1P1, RP11-571F15.2, SMIM35, NCF4, PLSCR2, RP11-420A21.1, NR4A2, LILRA6, CHD1, SIK3, CD55, NPIPB5, IL18R1, SDS, SEMA4A, TBXAS1, ITGAM, MAPK6P3,
ATG12P2, RNF113B, NOD2, ACSM6, BSPRY, DOCK8, KLF6, AC079753.4, TLR8, C5AR1, CLEC7A, ZNF536, HCK, IKZF1, RP11-462B18.1, AC016549.1, GRAP2, RP11-330C7.3, RP11-753B7.2, RP11-470B22.1, EMP1, LILRB2, ARHGAP30, DOCK2, FPR2,
IVNS1ABP, BEST1, RASGEF1B, CXCR1, NABP1, RP11-486B10.4, CHD2, PCP4L1, IFNK, KLKP1, AOAH, H2AZP4, PLEK, RP11-157K17.5, ATG16L2, ATXN7, PTTG1P1, GP6, CLEC5A, INPP5D, AP000769.1, CST7, FCAR, RP11-351O1.4, GPR83,
SMG1P1, IRF1, ADGRE2, TREML2, SMG1, APOLD1, LILRA5, RWDD4P1, NEBL, GPR141, TCF7, FYB1, LAPTM5, NCF1, RPL23AP23, TNFSF8, LRRK2, MMP25, ATP5MFP6, LCP1, ITGA2B, WHRN, IRAK3, KIAA1210, FCN1,
U2AF1, SELL, CLEC4E, CCDC88B, CXCR2, CYB5D1, RP11-613M10.9, WDFY4, JAK3, FPR1, ADGB, SAT1, AC002543.2, ZNF276, MECP2, LRRFIP1, MIDEAS, RP11-2H8.4, ITPRID1, FCGR2B, SPI1, RP11-157L3.11, PIK3CG, VNN1, RP11-30B1.1,
RP11-56B16.2, PRKCB, SH3BP2, CD93, BLZF2P, FCRL1, IQCF2, EREG, SUMO2P8, NFAM1, RNF175, AL596220.1, CREB5, TET2, RP11-345I18.4, DUSP1, CEACAM3, NPL, AC002400.1, ATP6V0E1P1, TRPM2, SYNE1, RP11-81B10.2, RP11-137L10.5, SIRPB1

Transcription factor: NFATC2 (nuclear factor of activated T cells 2)
